GXYLT1 (Homo sapiens): relations recorded in curated interaction databases

GXYLT1 interacts with ABHD17B (BioGRID) [PMID 33961781]; ADPGK (BioGRID) [PMID 33961781]; AIFM1 (BioGRID) [PMID 33961781]; ALK (IntAct/BioGRID) [PMID 35384245]; ALPP (BioGRID) [PMID 33961781]; APLP2 (BioGRID) [PMID 33961781]; APP (BioGRID) [PMID 33961781]; ASPHD2 (IntAct/BioGRID) [PMID 28514442]; ATG5 (IntAct) [PMID 17353931]; BCAR1 (BioGRID) [PMID 33001583]; CALR3 (BioGRID) [PMID 34079125]; CANX (IntAct/BioGRID) [PMID 28514442, 29568061, 33961781]; CERCAM (BioGRID) [PMID 33961781]; CHCHD4 (BioGRID) [PMID 33961781]; CHST12 (BioGRID) [PMID 33961781]; CLGN (BioGRID) [PMID 33961781]; CLPTM1 (BioGRID) [PMID 33961781]; CLSTN3 (BioGRID) [PMID 33961781]; CTSB (BioGRID) [PMID 34709727]; CTSS (BioGRID) [PMID 34709727]; DPP4 (BioGRID) [PMID 34709727]; DSC2 (BioGRID) [PMID 33961781]; EDEM2 (BioGRID) [PMID 33961781]; EDEM3 (BioGRID) [PMID 33961781]; EFNA2 (BioGRID) [PMID 33961781].
GXYLT1 interacts with EPHA7 (BioGRID) [PMID 33961781]; ERLEC1 (BioGRID) [PMID 33961781]; EXT2 (BioGRID) [PMID 33961781]; FBXO11 (IntAct) [PMID 17353931]; FBXO2 (BioGRID) [PMID 33961781]; FGFR4 (BioGRID) [PMID 33961781]; FKBP14 (IntAct/BioGRID) [PMID 28514442, 33961781]; FZD6 (BioGRID) [PMID 33961781]; GPX8 (BioGRID) [PMID 33961781]; HLA-DQB1 (BioGRID) [PMID 33961781]; HLA-DRB1 (BioGRID) [PMID 33961781]; HLA-F (BioGRID) [PMID 33961781]; HSPA13 (BioGRID) [PMID 33961781]; HTR1B (BioGRID) [PMID 33961781]; HYAL2 (BioGRID) [PMID 33961781]; IGF1R (IntAct/BioGRID) [PMID 35384245]; IL17RA (BioGRID) [PMID 33961781]; INSR (IntAct/BioGRID) [PMID 35384245]; ITGA7 (BioGRID) [PMID 33961781]; ITGB4 (BioGRID) [PMID 33961781]; ITGB5 (BioGRID) [PMID 33961781]; KPRP (BioGRID) [PMID 33961781]; KREMEN2 (BioGRID) [PMID 33961781]; LAMB3 (BioGRID) [PMID 33961781]; LRP6 (BioGRID) [PMID 33961781].
GXYLT1 interacts with LRRC59 (BioGRID) [PMID 34079125]; LSM7 (BioGRID) [PMID 35831314]; MIA3 (BioGRID) [PMID 33961781]; MOCS3 (BioGRID) [PMID 33961781]; MSLN (BioGRID) [PMID 33961781]; NGLY1 (BioGRID) [PMID 33961781]; NOMO1 (BioGRID) [PMID 33961781]; NPTX1 (IntAct/BioGRID) [PMID 28514442]; OGT (BioGRID) [PMID 32994395]; OMA1 (IntAct/BioGRID) [PMID 28514442, 33961781]; OS9 (BioGRID) [PMID 33961781]; P2RX2 (IntAct/BioGRID) [PMID 28514442, 33961781]; P4HB (IntAct/BioGRID) [PMID 28514442, 33961781]; P4HTM (BioGRID) [PMID 33961781]; PCDHB3 (BioGRID) [PMID 33961781]; PDGFRA (BioGRID) [PMID 33961781]; PDIA4 (BioGRID) [PMID 34079125]; POMK (BioGRID) [PMID 33961781]; PRKN (BioGRID) [PMID 35256949]; RIPK2 (IntAct) [PMID 17353931]; SCGB2A2 (BioGRID) [PMID 33961781]; SEC61B (BioGRID) [PMID 34079125]; SEL1L (BioGRID) [PMID 33961781]; SELENON (BioGRID) [PMID 33961781]; SEMA6B (BioGRID) [PMID 33961781].
GXYLT1 interacts with SLC39A7 (BioGRID) [PMID 33961781]; SPINT1 (BioGRID) [PMID 33961781]; ST14 (BioGRID) [PMID 33961781]; STIM1 (BioGRID) [PMID 33961781]; SUN1 (BioGRID) [PMID 33961781]; SUN2 (BioGRID) [PMID 33961781]; SYNE3 (BioGRID) [PMID 34079125]; TAPBP (BioGRID) [PMID 33961781]; TGOLN2 (BioGRID) [PMID 35696571]; TMEM106A (BioGRID) [PMID 33961781]; TMEM106B (BioGRID) [PMID 33545068]; TOR1AIP1 (BioGRID) [PMID 33961781]; TRAF6 (IntAct) [PMID 17353931]; TRIM67 (BioGRID) [PMID 36215168]; TYRO3 (IntAct/BioGRID) [PMID 35384245]; UBE2J1 (BioGRID) [PMID 33961781]; VAPA (BioGRID) [PMID 34079125]; VIM (IntAct/BioGRID) [PMID 28514442]; XXYLT1 (BioGRID) [PMID 33961781]; ZNG1A (BioGRID) [PMID 33961781]; ZRANB1 (BioGRID) [PMID 35944360].